Organism: Rattus norvegicus
Source: Enrichr library MoTrPAC 2023
Set type: genes responding to endurance training in rat tissues
Resource: https://motrpac-data.org/

Up-regulated or higher (5):
AABR07005593.1, AABR07047899.1, AC141220.4, Eno2, Gns

Down-regulated or lower (7):
- AABR07071898.1
- LOC108348081
- Mfap4 (microfibril associated protein 4)
- Pgpep1 (pyroglutamyl-peptidase I)
- AABR07049299.1
- Nkx1-2 (NK1 homeobox 2)
- AABR07046657.1

Gene set: T68-Liver Female 4W
